ACP3 (Homo sapiens): relations recorded in MSigDB transcription factor motif sets

ACP3 has its expression controlled by BACH1; BACH2; JUN.